calcitriol
Homo sapiens, DrugCentral

Targets (4):
- GC (GC vitamin D binding protein): pKd 7.62; secreted
- CYP2R1 (cytochrome P450 family 2 subfamily R member 1): enzyme
- CYP27B1 (cytochrome P450 family 27 subfamily B member 1): enzyme
- VDR (vitamin D receptor): agonist; mechanism of action; pEC50 8.4; nuclear hormone receptor
